Regulon: MYB40 binding targets
Species: Arabidopsis thaliana
Database: Plant Cistrome DAP-seq (O'Malley et al. 2016)
Family: MYB
Product: myb domain protein 40
GEO sample: GSM1925446
Assay: DAP-seq on native, methylated leaf genomic DNA
Peaks: 260
Target rule: peak summit from 1,000 bp upstream to 200 bp downstream of the gene start

Genes with a peak near their start (114):
AT1G76065, cPT5, AT4G28450, AT4G24975, BPC6, AT5G10340, NAC096, AT5G19060, AT1G48570, CRLK1, AT3G09980, KAT5, AT5G62210, AT5G55860, AT5G15200, AT5G19485, PAL2, MTHFR2, AT1G19190, MEE32, AT3G54085, TSB1, AT4G28460, PUP6, AT4G26940,
MFP2, CB5-B, MIR835, AT2G45300, AT2G01600, AT2G01021, AT2G07687, RS40, BCE2, AT2G01020, FLN2, CP12-3, MAT3, POLA2, AT2G46550, AT3G15080, ST4B, AT4G32140, MYB89, AT5G53990, AT3G19360, PBL1, XBAT34, MAPR3, AT2G16760,
AT4G24130, ADT1, AT1G14170, AT1G69190, AT4G21630, AT4G21640, GLR3.4, AT2G20495, AT2G36881, APR1, AT1G75800, EMB1144, AT1G14430, MTHFR1, AT1G55210, AT4G14746, BIO1, AT1G76070, AT1G33050, AT5G46170, AT2G08986, PRA1.G2, EIF4G, GolS10, AT1G36675,
LysoPL2, DET1, AT1G75370, EMB2745, HCT, MS2, AT4G29970, RKL1, AT1G11785, CP29, AT4G39320, AT5G58540, AT1G72240, AT4G34960, MAPKKK18, SAM1, AT5G24760, MYB3, CH1, AT3G56230, LPR1, TLP1, emb2394, TPD1, ATMS1,
AT4G22753, AT5G16920, AT3G27570, AT2G01023, RAN4, YLS5, AT5G58930, AT2G31210, C4H, AT3G15070, AT2G01010, AT5G14980, AT1G67635, AT1G61670
